# v(d)j recombination

Organism: Homo sapiens
Source: Harmonizome dataset GO Biological Process Annotations 2015
Set type: biological process

The process in which immune receptor V, D, and J, or V and J gene segments, depending on the specific receptor, are recombined within a single locus utilizing the conserved heptamer and nonomer recombination signal sequences (RSS). (Gene Ontology, GO_0033151)

Genes (17):
- ATM (ATM serine/threonine kinase)
- BCL11B (BCL11 transcription factor B)
- DCAF1 (DDB1 and CUL4 associated factor 1)
- DCLRE1C (DNA cross-link repair 1C)
- HMGB1 (high mobility group box 1)
- HMGB2 (high mobility group box 2)
- LEF1 (lymphoid enhancer binding factor 1)
- LIG1 (DNA ligase 1)
- LIG3 (DNA ligase 3)
- LIG4 (DNA ligase 4)
- PRKDC (protein kinase, DNA-activated, catalytic subunit)
- RAG1 (recombination activating 1)
- RAG2 (recombination activating 2)
- TCF3 (transcription factor 3)
- TCF7 (transcription factor 7)
- XRCC4 (X-ray repair cross complementing 4)
- XRCC6 (X-ray repair cross complementing 6)

Link: http://amigo.geneontology.org/amigo/term/GO:0033151
